# oligodendrocyte development

Organism: Homo sapiens
Source: miEAA, miRPathDB GO Biological process mature

microRNAs (5):
- hsa-miR-205-5p
- hsa-miR-2861
- hsa-miR-422a
- hsa-miR-6777-5p
- hsa-miR-6889-5p
